Organism: Mus musculus
Source: miEAA, GO Annotations indirect mature

microRNAs (74):
mmu-miR-425-5p, mmu-miR-302d-3p, mmu-miR-466k, mmu-miR-466p-5p, mmu-miR-10b-5p, mmu-miR-466a-5p, mmu-miR-5106, mmu-miR-466n-3p, mmu-miR-467f, mmu-miR-339-5p, mmu-miR-15a-5p, mmu-miR-124-3p, mmu-miR-1199-5p, mmu-miR-105, mmu-miR-743a-3p, mmu-miR-1195, mmu-miR-150-5p, mmu-miR-181a-5p, mmu-miR-466l-5p, mmu-miR-362-5p, mmu-miR-665-3p, mmu-miR-3089-5p, mmu-miR-298-5p, mmu-miR-706, mmu-miR-302b-3p,
mmu-miR-467g, mmu-miR-294-3p, mmu-miR-669f-3p, mmu-miR-491-5p, mmu-miR-451a, mmu-miR-743b-3p, mmu-miR-9-5p, mmu-miR-223-3p, mmu-miR-26a-5p, mmu-miR-532-3p, mmu-miR-1954, mmu-miR-17-5p, mmu-miR-466d-3p, mmu-miR-1187, mmu-miR-1896, mmu-miR-129-2-3p, mmu-miR-335-3p, mmu-miR-297a-5p, mmu-miR-466d-5p, mmu-miR-291a-3p, mmu-miR-466e-3p, mmu-miR-302a-3p, mmu-miR-324-3p, mmu-miR-34b-5p, mmu-miR-24-3p,
mmu-miR-758-3p, mmu-let-7b-5p, mmu-miR-149-5p, mmu-miR-3064-5p, mmu-miR-5127, mmu-miR-30e-5p, mmu-miR-466e-5p, mmu-miR-541-5p, mmu-miR-129-1-3p, mmu-miR-3085-3p, mmu-miR-10a-5p, mmu-miR-297b-3p, mmu-miR-709, mmu-miR-124-5p, mmu-miR-136-5p, mmu-miR-883b-5p, mmu-miR-1194, mmu-miR-669m-3p, mmu-miR-1197-3p, mmu-miR-466f-3p, mmu-miR-340-5p, mmu-miR-466i-5p, mmu-miR-295-3p, mmu-miR-466a-3p

microRNA set: node of Ranvier (GO:0033268)
